Organism: Homo sapiens
Source: Harmonizome dataset Reactome Pathways 2024
Set type: pathway
Association: protein-pathway associations from curated pathways
Measurement: association by literature curation

Genes (10):
ABCB1, SERPINA6, UGT2B7, HSD11B1, CYP3A4, ALB, UGT1A3, AKR1C1, HSD11B2, UGT2B17

Set: Prednisone ADME
Link: https://reactome.org/PathwayBrowser/#/R-HSA-9757110
